Gene set: PMC9174882-EMMM-14-e15816-s004.xlsx-MYC GeneSigs-COLLER MYC TARGETS UP
Species: Homo sapiens
Database: Enrichr library Rummagene signatures
Study: PMC9174882
Set type: gene sets mined from supplementary tables of open-access papers
Resource: https://rummagene.com/

Labelled up (28):
- AHCY (adenosylhomocysteinase)
- AK4 (adenylate kinase 4)
- AK4P3 (adenylate kinase 4 pseudogene 3)
- ASS1 (argininosuccinate synthase 1)
- C1QBP (complement C1q binding protein)
- CCND2 (cyclin D2)
- CEBPZ (CCAAT enhancer binding protein zeta)
- CKS2 (CDC28 protein kinase regulatory subunit 2)
- EIF5A (eukaryotic translation initiation factor 5A)
- EIF5AL1 (eukaryotic translation initiation factor 5A like 1)
- FABP5 (fatty acid binding protein 5)
- FABP5P3 (fatty acid binding protein 5 pseudogene 3)
- FBL (fibrillarin rRNA 2'-O-methyltransferase)
- FKBP4 (FKBP prolyl isomerase 4)
- G0S2 (G0/G1 switch 2)
- GPI (glucose-6-phosphate isomerase)
- GRPEL1 (GrpE like 1, mitochondrial)
- HDGF (heparin binding growth factor)
- HSPD1 (heat shock protein family D (Hsp60) member 1)
- IARS1 (isoleucyl-tRNA synthetase 1)
- NAMPT (nicotinamide phosphoribosyltransferase)
- NUCLEOLIN (nucleolin multifunctional protein)
- ODC1 (ornithine decarboxylase 1)
- POLR2H (RNA polymerase II, I and III subunit H)
- PPIF (peptidylprolyl isomerase F)
- SLC16A1 (solute carrier family 16 member 1)
- TFRC (transferrin receptor)
- TRAP1 (TNF receptor associated protein 1)
